positive regulation of ATPase-coupled calcium transmembrane transporter activity
Mus musculus, Gene Ontology annotations

Any process that activates or increases the frequency, rate or extent of an ATPase-coupled calcium transmembrane transporter activity.

Identifier: GO:1901896
Synonyms: activation of ATP phosphohydrolase (Ca2+-transporting); activation of Ca(2+)-transporting ATPase activity; activation of Ca2+-pumping ATPase activity; activation of Ca2+-transporting ATPase activity; activation of calcium transporting ATPase activity; positive regulation of ATP phosphohydrolase (Ca2+-transporting)
Parent terms: is a positive regulation of ion transmembrane transporter activity; is a positive regulation of ATP-dependent activity; is a regulation of ATPase-coupled calcium transmembrane transporter activity
Aspect: biological process
Evidence codes: IMP mutant phenotype; ISO sequence orthology; ISS sequence or structural similarity

Genes annotated directly (4):
- Vmp1 (vacuole membrane protein 1): involved in, ISO
- Rgn (regucalcin): involved in, ISO
- Atp2a1 (ATPase, Ca++ transporting, cardiac muscle, fast twitch 1): involved in, ISS
- Strit1 (small transmembrane regulator of ion transport 1): acts upstream of or within, IMP (has input Atp2a1) PMID:26816378 | involved in, IMP PMID:30299255
